# HPCAL1

Organism: Homo sapiens
Source: Enrichr library BioPlex 2017
Set type: proteins that physically interact with the named protein or belong to its complex
Resource: http://bioplex.hms.harvard.edu/

Genes (12):
- CYP1A1 (cytochrome P450 family 1 subfamily A member 1)
- S1PR2 (sphingosine-1-phosphate receptor 2)
- DPEP1 (dipeptidase 1)
- MGLL (monoglyceride lipase)
- MED21 (mediator complex subunit 21)
- DGUOK (deoxyguanosine kinase)
- ACBD7 (acyl-CoA binding domain containing 7)
- TMEM185A (transmembrane protein 185A)
- HAX1 (HCLS1 associated protein X-1)
- DUSP22 (dual specificity phosphatase 22)
- SLC39A9 (solute carrier family 39 member 9)
- SLC25A41 (solute carrier family 25 member 41)
